Gene list: intracellular estrogen receptor signaling pathway
Species: Homo sapiens
Database: Harmonizome dataset GO Biological Process Annotations
Description: Any series of molecular signals generated as a consequence of an intracellular estrogen receptor binding to one of its physiological ligands. The pathway begins with receptor-ligand binding, and ends with regulation of a downstream cellular process (e.g. transcription). (Gene Ontology, GO_0030520)
Link: http://amigo.geneontology.org/amigo/term/GO:0030520
Set type: biological process
Association: gene-biological process associations from curated gene annotations
Measurement: association by literature curation

Genes (18):
ARID1A, CARM1, DDX54, DEFA3, EGLN2, ESR1, ESR2, NCOA6, PADI2, POU4F2, PPARGC1B, RARA, RBFOX2, SAFB, SRC, TADA3, TAF7, TRIP4
